Set: Thymidine
Organism: Homo sapiens
Source: Harmonizome dataset HMDB Metabolites of Enzymes
Set type: metabolite
Association: protein-metabolite associations by manual literature curation
Measurement: association by literature curation
A pyrimidine 2'-deoxyribonucleoside having thymine as the nucleobase. (Chemical Entities of Biological Interest Ontology, CHEBI_17748)
Link: http://www.hmdb.ca/metabolites/HMDB00273

Genes (12):
- NT5C (5', 3'-nucleotidase, cytosolic)
- NT5C1A (5'-nucleotidase, cytosolic IA)
- TK2 (thymidine kinase 2)
- TYMP (thymidine phosphorylase)
- SLC22A1 (solute carrier family 22 member 1)
- NT5C3A (5'-nucleotidase, cytosolic IIIA)
- SLC28A3 (solute carrier family 28 member 3)
- TK1 (thymidine kinase 1)
- NT5C1B (5'-nucleotidase, cytosolic IB)
- NT5M (5',3'-nucleotidase, mitochondrial)
- NT5E (5'-nucleotidase ecto)
- NT5C2 (5'-nucleotidase, cytosolic II)
